# SW 1573

Organism: Homo sapiens
Source: Harmonizome dataset Klijn et al., Nat. Biotechnol., 2015 Cell Line Gene Expression Profiles
Set type: cell line
Association: gene-cell line associations by differential expression of gene across cell lines
Measurement: gene expression by RNA-seq

High expression (692):
ZNF100, KRABD5, DNMBP, GSTM4, MAPK8, BCL2L15, RTN4, DNMBP-AS1, ZNF117, WDR37, CHST14, MID1, PPARD, ATRIP, LOC728752, ZNF799, SUGCT, ZNF699, FAM169A, ZNF680, GPATCH11, CTNNAL1, CD160, MAPK9, TRAF6,
PHF19, NEBL, CLUHP3, SGPL1, PRR7, WBP1L, SAMD4A, TEX261, ZNF714, FARP1, TULP3, CLPP, RPS15, ZNF529, ZFP30, PLCXD2, SH3BP5L, SMIM3, NSMF, CDC42BPA, ELK3, CUEDC1, CCDC138, SNPH, NXN,
PHF10, ERV3-1, AP3B1, CASS4, ZNF273, CORIN, CCT7, USP39, CYTOR, WLS, ATP8B3, MACF1, AP2B1, TNFRSF19, RNF115, TTC7A, ZNF566, MCIDAS, ZNF678, MIR4745, SPECC1L, UNC119B, CCNB1, ZNF431, UHRF1,
RARB, PTPN1, ADGRG2, NEK6, TSPAN5, TGM2, RASGRF1, TSPAN14, ITPKA, LMBR1, PDE2A, NT5M, MMP24, NCS1, SLF2, IQGAP2, ZNF510, PHLDB2, ZNF443, ENTPD4, LATS2, SYNRG, PRKCE, ZNF260, METTL9,
TLL2, AXIN2, NFE2L3, ZNF268, KIF1C, RPGRIP1L, ZNF10, PUS7, MIR4321, FLJ32255, TRPV2, DDB2, MALT1, ETV3, SPTB, RAB3B, PRR5L, RUNX2, MIR1915HG, WRAP53, KCMF1, LEPR, TMEM18, GFPT2, FOSL2,
BABAM2, CZIB, LOC100506639, BCL2L1, FAS, SIK2, ZNF92, HMMR, RGS5, MIR2277, ZFP14, BAZ1B, SNRPC, RBM22, YWHAQ, MIR1178, INSIG2, SMAD5, LINC02901, POC5, MSX1, CENPF, IMMT, BIRC5, AMOTL2,
ABHD6, FEZ2, PURA, CLTC, ERCC6L2, LINC00674, P2RX4, CDC42EP3, NSD1, CCDC93, ZDHHC18, NKD1, CRY1, ZDHHC14, GOLGA7B, ZNF25, IFT22, SPTAN1, PPME1, AMH, PCBD1, LOC100287837, TJP1, CEP78, CHST11,
DPY19L2P2, LIMA1, TNFSF12, ETV3L, PDLIM1, LBH, HNRNPF, THOP1, SGTA, SCAMP4, LOC100505942, TTK, GTPBP4, ZNF461, RNF20, KIF15, TBL1X, ZNF704, ZFYVE28, ZNF655, COTL1, CDC14A, SMYD4, DUSP14, ID2-AS1,
CNTROB, DDX20, POLA1, TRIM23, MED13L, CCNO, TSPAN17, CTDNEP1, NFXL1, MOK, CETN3, RAD23B, TGFB2, ROCK2, RHBDL3, C9orf163, RANBP3, NOM1, PMCH, AAAS, IPO5P1, ALOXE3, NT5DC3, BRCA2, KANK3,
RPLP0, NPRL3, THBS2, ELP5, MYBL1, LSM2, CDC25C, CCT6A3P, CNN2, MAML1, SPA17, SEMA6B, CCDC74A, SORBS1, PARPBP, PTPN14, KCTD10, ARB2A, NR2F2, LOC90784, CMTM3, GAMT, MBD3, CMTM1, POLR2A,
WDR27, RAD50, NDUFA7, DDX46, ZNF571, RWDD1, RNASEH1, DHX29, KIFC1, SOCS1, G3BP1, LOC100129046, DHFR, DNAJC9, PHAX, CTDSPL, LINC01963, PPM1H, EID3, ZMYM1, ZZEF1, TIAM1, SMYD5, TOR2A, GNAT2,
ZNF850, POC1A, LOC401068, ARTN, ZNF107, BCAR3, BMS1, SERINC2, ARHGAP19-SLIT1, RFC5, TXNRD2, LMNB2, SFMBT1, C16orf95, CD82, RACGAP1, CENPA, FOXO3, HNRNPA0, TBC1D2, HDAC3, IL17RD, CAD, YTHDC2, FAM120B,
CCNG1, UNKL, TGFBR3L, ZNF248, ZFHX3, HCN2, OSBPL3, CDC23, PAX6, RRP12, ATXN7L1, FAM216A, ASXL1, TMEM245, G6PC3, FANCE, BRD8, STIL, LOC100129518, HARS2, SENP1, KIF2C, MATN2, SYNJ2, ANKLE2,
ADCK2, ZNF300, FAF2, DCTN4, SPAG5, TEAD4, LHX4, ZP3, ACTR1A, CRK, EXO5, RIN3, CIT, IDE, ARHGAP19, NMT2, CDCA8, SLC1A5, CRYBG2, CCNT1, NOL10, MT1F, ZNF792, TAF8, ZNF618,
ZKSCAN5, BSG, GNA11, PRR4, NR2F1, TNFAIP1, CKAP2, FZD6, LOC731605, AZIN1, SYNE3, DRC8, CENATAC, TNFRSF1B, RUFY1, ZNF605, MLH3, TCF7, TCERG1, E2F7, RORA, POLR2E, TSPAN33, VPS53, PBX3,
HOXC6, PRR22, ACBD7, MEX3D, CEP57L1, AMHR2, POLH, WWC1, SEC61A2, ZNF76, RNF216, PSRC1, SLC2A3, PRICKLE2, FBXO5, F2RL1, POLR1A, ODF2, HOXB3, ST6GALNAC6, H2AX, STMN3, AFAP1-AS1, RNASEH1-DT, CNOT6,
CCN2, MT1E, ZNF267, NCOR1, ST3GAL3, HP11026, ROPN1L, ZNF217, WDR54, RIN2, F12, SF3A3, HOXB9, WWOX, AURKB, MTCL2, SART3, PKN3, C2CD3, TTLL9, SLC35F6, LCLAT1, C19orf25, CALM3, MSL3,
QTGAL, NOL6, CNNM2, PEAR1, TNFRSF6B, TMEM225B, KIFBP, MPHOSPH9, USP5, SMYD3, RASGRP3, PTTG1, UPF2, MYO1C, TRRAP, RBM14, THSD1, FAM20B, IVNS1ABP, CRYZ, LRRC8E, UTP15, BCL7B, BYSL, CTPS1,
CSNK1G2, CD320, RUVBL2, CDC5L, SLC25A23, TBP, SUV39H1, CCDC162P, PABIR1, TRAM2-AS1, XPA, LNPEP, MEPCE, YWHAE, TOP3A, FHOD3, VMO1, TMEM220, SLC25A24, STAB2, FANCB, PALS1, CRAT, CDC14B, TSC2,
CDCA3, TXLNA, LOC729088, EID2B, GTF2IRD1, TMPO-AS1, ADAT3, ZNF404, KDM3B, PTBP1, PRAG1, MYADM, KLHL15, TLCD5, RAB11FIP3, TEDC2, SF3A2, ACHE, MIER3, SLF1, POM121C, ABL2, NUP43, MAN1B1-DT, PTPA,
MOB1A, PRR7-AS1, OSCP1, DNAJC9-AS1, ARMC5, CCT4, COLGALT2, SNRNP40, INAFM2, DPP9, ERMAP, GEMIN5, SPTBN1, ADI1, FEN1, RNF130, AEN, HOXA-AS3, TNC, SLC4A1AP, MLLT10, TUBB2A, MRRF, DUS3L, MAP3K14,
TFCP2L1, TUBB2B, PLEKHJ1, NCAPD2, FLJ41757, PHYH, MIR3605, MPDU1, IDI2, RGS3, WDR70, ZNF33B, ZIC2, PHLPP2, REXO1, FAM86DP, SCARNA22, ARHGAP26, PPWD1, TRIM16, NAV3, PDP1, NUP107, FZD2, XPC,
ESPL1, ZMYND10, MED20, ASAP1, PFKP, RTEL1-TNFRSF6B, DLG1-AS1, SLC7A5P2, MIR4700, GPR161, ERCC8, AMD1, ARL3, NCBP3, ACOT9, ERI3, MELK, MSRB1, TRIM7, CASC3, EPHA4, USP28, ZNF358, ZNF37BP, POLE4,
THADA, GSS, CEP112, PHF7, ZDHHC16, SNORD67, C5orf24, KIF17, RBM18, LMNB1, TFAM, BTBD2, BDP1, SAFB, ARHGEF17, FBXO38, TMEM39B, HDAC4, RBBP4, ATP6AP1L, TJAP1, ABCA11P, PPFIBP1, FXR2, PROCR,
ATP6V1E2, OTULINL, PRDM12, PHF2, FBXL16, TAF7, WWC3, PCNX4, UIMC1, COL1A1, SLC4A8, WDR5, TGFBR3, RBM20, ELMOD3, SYNC, DPP9-AS1, MAP1B, BTF3, SNRNP25, CHD1, IK, POLN, LOC100506014, RN7SL1,
DIS3L, NOS1AP, LTBP2, KIAA1549L, HOXA5, CHAF1B, NAGS, RHOBTB3, MALINC1, EPHA10, POLR1E, DNAH12, SLC39A3, MIR762, DELE1, PLXND1, TMEM42, NRBP1, HOXA3, LCOR, PDE6G, SLC7A6, MAD1L1, ERCC6L, SCARA3,
SLC35A4, TIMCC, ACAT2, PMP22, DHX33, ZNF527, FRY, CRCP, ZSCAN5A, SNRPB, PLK2, FNIP1, PRKAG2, SCO1, LOC100507546, BOD1, NHSL1-AS1, ITGB1BP1, BLTP3A, TOP2A, CPNE2, BAX, NCBP1, ERLIN1, SRSF4,
MIR564, EP400, PSMD9, IGFBP6, POMT1, KIAA1143, HNRNPAB, HKDC1, ZNF124, RAPGEF1, RIPOR1, NTMT1, FBXO21, POLRMT, PDXK, TENT5B, DIDO1

Low expression (728):
PRDX5 NIPSNAP1 VMA22 SLX1A-SULT1A3 MEX3C GNL1 ZNF274 SMAD4 SMARCB1 NF2 LOC100506282 ALG13 GTF2H4 C1orf54 USE1 LOC400927 FBXL12 CD81 MAGI2 FAM32A DHRS1 AMMECR1 PPP3CA-DT SCFD1 RPL36A-HNRNPH2
ME2 SLC26A5 TPMT FRRS1 SETD6 TDP2 SMIM30 XBP1 LURAP1L HHIPL2 TMEM182 NDRG4 DGCR6 RAB2B ZNF544 SH3BP1 LAMP2 ABHD3 HNRNPH2 PPP3CA MT-TH FRK CIMAP1B JUNB PDLIM5
BRWD3 ACP5 WDR44 UBA6-DT FERMT3 SEC24D TRIM27 SIRT5 GARIN1A SLC35B3 BDH2 TBC1D7 LOC100506606 RBMX2 RPL23P8 U2AF1L4 TMEM184C NIPSNAP3B LAMTOR3 TMEM164 RAP2C GMIP DERL3 MGST2 MKLN1-AS
GCGR ELF2 WDR83 RBM41 RFXANK MTHFD2L HMGA1P4 HSH2D ELOVL6 IQUB MORF4L2 NFKBIL1 MAML3 CBY1 ASAH1 MAP2K6 ERICH6 FAM13A-AS1 DCTN6 RPL22 SMC1B STAT2 RAB4B FHOD1 FAAP24
PDE5A STAC2 MIA-RAB4B USO1 OSTC BLOC1S3 RNF7 SLC5A4 ZNF558 SUGT1P3 PIK3CA MT-TR JPH4 MUC20 TRPT1 GIPR GHRLOS TRIM26 QNG1 TIMMDC1 S1PR2 LOC100130357 SULT1A2 HTATSF1 STAG2
RDH12 THAP9-AS1 UBE2D3 ATG4A RASGRP4 EVL DHRS7 PDCD10 KIF13B DDIT4 FKBP2 TMT1A URI1 CPNE1 FAM199X CEACAM1 FTH1P3 CCNG2 TIMM8A NR4A2 LOC100506469 RHBDL2 NAALADL1 MPV17L2 MPZ
NIT1 TMEM165 CCDC88B RRP7A CDC37 ENOPH1 MEI1 BMS1P20 AXDND1 RRP7BP MT-TW COX6B1 ZBTB33 NACAD IRF3 CNKSR1 TTC17 TRIM39 ESRRA DHX36 NXT2 UBL5 IRF5 PIGY MDS2
CAPZB NIPSNAP3A DLGAP3 PEX26 FTX UBE2A LOC100507487 MSMO1 ANKRD17 ARLN ATP6V0A2 ZNF277 TBC1D10A STX16 BSX YIPF2 RIOK3 HSCB NOL7 TPRG1L PPP2CB ATP7A RCHY1 RWDD2B ICAM3
PRR3 ST20 NOAZFP TBX6 SLC39A10 NOXRED1 EFHD2 BABAM1 SNORA69 PSMD10 PYROXD2 RPL36A ING2 PCMTD1 SHOC2 NDUFA13 DNAH14 STON2 RUFY3 NCKAP1L GBP2 SMUG1 SPCS3 LYPLA2 ID3
PCOTH LIN37 LZIC LOC728975 MIMS1 ALKBH6 HELQ FMO4 ZNF774 CARNS1 LOC642441 SSR1 VCF1 PDK1 CDIN1 SERP1 WDR83OS INO80B STX16-NPEPL1 TNFRSF18 CHIC2 TLR1 JOSD1 MFSD8 GRID2IP
CTSF NIPAL3 MXI1 MT-TT CARD6 ZFAND6 LPAR2 AGA C19orf53 SIAH2 DCTN5 FRMD4B ZKSCAN3 RGL2 CIMIP7 ZNF70 ZNF75D SYVN1 MT-TE RNF144B NBR2 GCDH LINC00630 ANK3 CBLB
BMP2K SLC7A11 ARHGDIB HPSE ARR3 CYB5R2 MEIOB MMRN2 PDE4B C14orf93 TCEAL1 DDX49 GTF2IRD2P1 PNKD IER2 FAM13A RNF113A C18orf32 H2AC12 ABCG5 CRY2 NR2C2AP RDH11 NEDD4L PTK7
BORCS8 DLEC1 IFIH1 ABHD18 PPID PGRMC1 SAP30L-AS1 PREX1 ATP5IF1 TEF RAB33B C4orf33 PRR29 IMPACT LMBRD1 DLL3 GOLGA7 XIAP THAP9 VAPA EXOC2 RARRES1 VWA5A RGL3 ARL13A
XPNPEP1 GNRHR SNAPC5 LY75-CD302 ARMCX5 DHPS LOC148413 PTGR1 MMAA STAT5A ABT1 SEPHS2 ZMYND12 TRIM6-TRIM34 G3BP2 CD302 DNAJC10 SLC67A2 ABRACL PPP1R8 EPS8L1 DCUN1D4 RAB7A LY6G5C CPED1
PRDM2 SNHG28 PTPN13 THAP7-AS1 BLOC1S5 VIPAS39 SPATA6L FBXW4P1 SPCS2 EIF5 ARHGAP30 ZKSCAN4 NAT1 EXD2 C6orf136 SYNE4 FRAS1 HCG18 ACVR2A ATP2C1 FIP1L1 TIGD2 PLEKHG4 DNAJC4 PDIA3P1
DNAJC16 TENT5A ZSWIM4 MAX PACSIN2 COL4A3 CCDC120 CHML MMGT1 HPS3 VANGL2 CLIP3 VCPKMT SLC27A1 COMMD6 SMPDL3B CA9 MTMR2 PLCB2 TAF12 ADGRV1 NARS1 MGLL HCFC1R1 STMP1
TIMM29 MANBA GHRL HSPA6 POLI FBLIM1 TAOK3 BTN2A1 SDHAP1 TMTC2 KLHL28 TASP1 HOOK2 HERC5 NFKBIA H4C5 THAP6 TRUB1 ICAM1 RNF31 USP15 GGA2 TSPAN13 MAPK6 UBE2V2
MYD88 H2AC17 COA4 TMEM102 SLC10A7 RANBP9 GPR68 PARP8 SATB1 PLA2G12A GPATCH3 BAIAP2L2 RIMKLB GNB4 LINC01128 ZNF785 SPATA2L HMGN5 GTPBP2 ENKD1 OSGIN2 CALR ARPC5 CNTD1 RINL
KPNA1 STEEP1 CRYBG1 STPG1 CTSC TMEM41B SLC25A14 NETO2 RIPK2 SNX14 PRMT9 PTK2B CD47 SAMD9L RNF39 MGST1 ST20-AS1 NUCB1 GALNT1 NOMO3 TRAF1 CP DCUN1D1 IL15 RARA
IDH1 USF2 CDYL GNB1 LCK OSTF1 PICALM TRMT10A HERPUD1 LOC286367 EIF2B5 GTF2E1 P2RX6 RRAGB GTF3C3 TTC14 AHDC1 IFI30 FBXW9 LGR4 COL5A3 C6orf62 GRSF1 MAN1A1 BECN1
FAM87B FDFT1 COLEC11 SLC20A2 RCOR2 DPY19L3 LRRCC1 RAMAC STAT4 BTN3A1 MIR186 ALPK1 LOC100506562 KLHDC2 HMGCS1 RAB12 CHMP1B SIDT1 ARMCX6 PDCD4 ZBTB7B RAB11B-AS1 TFPT TMEM135 CCDC102B
NCK1 DAAM1 SETD9 MIR3917 KMT5B SNRNP48 MIR1181 CYBRD1 NUDT9 GPRASP1 SLC7A11-AS1 RPL18A CDIPT SNORA68 ANKRD27 CA13 KDM1B TRIM34 BNIP3 CD46 RAB6A YPEL2 NECAP2 PDE4DIP PIGH
TMEM87B VIPR1 DDT UBA5 PLRG1 PNCK LPAR6 PANK4 OASL LOC100507053 MLLT3 NCOA3 INTS12 SERHL2 PGRMC2 CASP6 HK2 DHX16 GSE1 SLC25A5 TUBA8 EEF1E1-BLOC1S5 SIN3B STYX SAMD12
NSD3 NDUFA1 NDFIP2 C22orf46P UBE2J2 POLR1D ELF1 TRAPPC6B LOC391322 MAPK1 METTL4 FBXO7 LOC100506321 FDX2 MEST ESS2 TAPBPL GSN ATP6V1A BOLA3-DT ATE1 MYCBP2 TUG1 TTC5 FARS2
EIF3G COPE LOC100287290 IGFLR1 HMGCL PHOSPHO2 LOC401052 ARMCX3-AS1 CLSTN1 ZNF141 SULT1A1 NCOA7 PIK3R2 TMC4 FHDC1 ZFP36 LOC100506486 LOC100288637 NDUFV2 PUS3 THAP8 MAP3K13 RPL39 VPS8 CCNI
ZRANB1 OTUB1 RNASEL ASCC2 AKAP8 MROH1 TRMT2B COL6A2 HDAC9 DDTL ATP5F1EP2 ARAP1 RAD23A GYS1 HCLS1 MUC4 ATP13A1 LYL1 ABITRAM TFIP11 ADGRG4 RASD1 PEDS1 SLC9A6 ZNF436
OTUD4 USP53 LINC01278 MTX2 MMADHC TAPT1-AS1 ZNF709 PHACTR1 BACH1 EGR2 SLC9A1 CCNYL1 GSEC MAP7D2 YAE1 CCDC159 GUCD1 MAN2B1 MIR4775 SEL1L MIR4258 LOC100128416 MT-ND6 CBR4 LENG1
BPGM CC2D1A PLAAT4 ZNF581 ZDHHC6 CAMK2A TRMT2A CBX4 ANKMY2 ACOX1 NDUFA6-DT HIVEP1 DGCR11 FBXO8 UNC5CL PAPSS1 ID1 SAMD9 MDK TTC23L UNC50 MT-TP SCARB2 ARHGAP24 COCH
ZNF132 LOC100507306 AP5M1 LYRM4 UBC RNMT CBS CHMP2B HMGN3 PHOX2A SGSM3 SNORA73B GCA TMEM147 CATSPERH DIPK2A IDH3G WDFY2 SENP7 LOC100506071 SPON1 SNHG8 INTS6 ESPN DNAJB7
USP14 SP140 TNIK
